Organism: Homo sapiens
Source: Harmonizome dataset HMDB Metabolites of Enzymes
Set type: metabolite
Association: protein-metabolite associations by manual literature curation
Measurement: association by literature curation

Genes (46):
B3GALT5, B3GNT5, B4GALNT1, CD1A, CD1B, CD1C, CD1D, CD1E, CPTP, GBA2, GBGT1, GLTP, GLTPD2, GM2A, GPAA1, HEXA, HEXB, LBP, NEU1, NEU2, NEU4, NPC2, PIGA, PIGB, PIGC,
PIGF, PIGG, PIGH, PIGK, PIGL, PIGM, PIGN, PIGO, PIGP, PIGQ, PIGS, PIGT, PIGU, PIGV, PIGW, PIGX, PIGY, PIGZ, PLEKHA8, PLEKHA8P1, ST3GAL5

Gene set: Ganglioside GM3 (d18:1/24:1(15Z))
Link: http://www.hmdb.ca/metabolites/HMDB04848
